Gene group: MicroRNA MIR3118 family (MIR3118)
Species: Homo sapiens
Database: HGNC gene groups
Identifier: HGNC group 1866
Parent terms: subgroup of MicroRNAs (MIR)

Members (4):
MIR3118-1 MIR3118-2 MIR3118-3 MIR3118-4
